regulation of oocyte development (GO:0060281)
Caenorhabditis elegans, WormEnrichr library GO Biological Process 2018

Set type: genes annotated to a Gene Ontology biological process

Genes (12):
atx-2, fem-3, fog-3, gck-1, gld-1, hpl-2, lin-41, oma-1, oma-2, rnp-1, sig-7, unc-13
